Enolase deficiency type 2
Homo sapiens, Enrichr library Rare Diseases AutoRIF Gene Lists

Set type: genes associated with a disease
Resource: https://amp.pharm.mssm.edu/geneshot/

Genes (66):
AIF1, ARC, BAX, BCL2L11, BDNF, C3, C6, CA1, CA3, CACNA1C, CASP1, CASP3, CASP8, CCL2, CCR2, CD14, CHL1, COL6A1, CR1, CR2, CYBB, DAG1, DLG4, DMD, ENO1,
ENO2, ETV1, FAAH, FAS, FASN, FGF2, FGFR1, FYN, G6PD, GFAP, GHSR, HAS1, HAS2, HAS3, HBA1, IDH1, IL10, IL6, MKI67, NES, NPC1, P2RX7, PCNA, PLCB4, PLG,
PRKN, PTK2, RAG1, ROCK1, SPHK1, SPHK2, SRC, TG, TLR3, TLR4, TLR9, TRPV1, TTPA, VAMP2, VWF, ZC3H12A
